# Cardiac Conduction Defect, Nonspecific

Organism: Rattus norvegicus
Source: Rat Genome Database disease ontology annotations
Evidence codes: ISO sequence orthology

Genes annotated directly (3):
- Myh6 (myosin heavy chain 6): ISO from ClinVar PMID:25741868
- Scn1b (sodium voltage-gated channel beta subunit 1): ISO from ClinVar
- Scn5a (sodium voltage-gated channel alpha subunit 5): ISO from ClinVar PMID:11748104

Identifier: DOID:9000060
Parent terms: is a Cardiac Conduction Defect
